Organism: Mus musculus
Source: Alliance of Genome Resources disease annotations
Evidence codes: IEA electronic annotation

Associated genes (1):
- Sema4a (sema domain, immunoglobulin domain (Ig), transmembrane domain (TM) and short cytoplasmic domain, (semaphorin) 4A): implicated via orthology, IEA based on SEMA4A (Hsa)

Disease: retinitis pigmentosa 35
A retinitis pigmentosa that has material basis in mutation in the SEMA4A gene on chromosome 1q22.
Identifier: DOID:0110357
Synonyms: RP35
Parent terms: is a autosomal dominant disease; is a autosomal recessive disease; is a retinitis pigmentosa
